branched-chain amino acid transmembrane transporter activity
Xenopus tropicalis, Gene Ontology annotations

Enables the transfer of branched-chain amino acids from one side of a membrane to the other. Branched-chain amino acids are amino acids with a branched carbon skeleton without rings.

Identifier: GO:0015658
Synonyms: branched-chain aliphatic amino acid transmembrane transporter activity; branched-chain aliphatic amino acid transporter activity
Parent terms: is a carboxylic acid transmembrane transporter activity
Child terms with annotated genes: L-isoleucine transmembrane transporter activity (1); L-leucine transmembrane transporter activity (1); branched-chain amino acid:sodium symporter activity (2)
Aspect: molecular function
Evidence codes: IBA biological aspect of ancestor; IEA electronic annotation

Genes annotated directly (1):
- slc25a44 (solute carrier family 25 member 44): enables, IEA; IBA

Further genes annotated to more specific terms (3):
slc43a2, slc6a14, slc6a14.2
